# fat pad development

Organism: Homo sapiens
Source: Gene Ontology annotations
Aspect: biological process
Evidence codes: IEA electronic annotation; ISS sequence or structural similarity

The progression of a fat pad from its initial formation to its mature structure. A fat pad is an accumulation of adipose tissue.

Genes annotated directly (2):
- CASR (calcium sensing receptor): involved in, IEA
- DGAT2 (diacylglycerol O-acyltransferase 2): involved in, ISS; IEA

Identifier: GO:0060613
Parent terms: is a adipose tissue development
